FCER1G (Homo sapiens): relations recorded in curated interaction databases

FCER1G interacts with ADGRE2 (BioGRID) [PMID 32296183]; ARHGDIA (IntAct) [PMID 31585087]; BTK (IntAct) [PMID 11788586]; C2CD2L (BioGRID) [PMID 32296183]; CD300C (IntAct) [PMID 20959446, 22291008]; CD300LD (IntAct) [PMID 22291008]; CDIPT (BioGRID) [PMID 32296183]; CERS4 (BioGRID) [PMID 32296183]; CLCA4 (BioGRID) [PMID 32296183]; CLEC4C (IntAct/DIP) [PMID 17850179]; CLEC4E (BioGRID) [PMID 32296183]; CNIH1 (BioGRID) [PMID 32296183]; COX20 (BioGRID) [PMID 32296183]; CPNE8 (IntAct) [PMID 31585087]; CYP4F2 (BioGRID) [PMID 32296183]; DEFB127 (BioGRID) [PMID 32296183]; DGAT2L6 (BioGRID) [PMID 32296183]; EBP (BioGRID) [PMID 32296183]; FA2H (BioGRID) [PMID 32296183]; FAM209A (BioGRID) [PMID 32296183]; FAXDC2 (BioGRID) [PMID 32296183]; FCAR (BioGRID) [PMID 15096494]; FCER1A (HPRD) [PMID 8752908]; FCGR1A (IntAct) [PMID 29143175]; FCGR3A (HPRD) [PMID 15778339].
FCER1G interacts with FFAR2 (BioGRID) [PMID 32296183]; FUNDC2 (BioGRID) [PMID 32296183]; FXYD6 (BioGRID) [PMID 32296183]; GIMAP5 (BioGRID) [PMID 32296183]; GJA5 (BioGRID) [PMID 32296183]; GP6 (IntAct/BioGRID) [PMID 9280292, 12594225]; GPR61 (BioGRID) [PMID 32296183]; GRB2 (HPRD) [PMID 10469124]; IER3IP1 (BioGRID) [PMID 32296183]; KCNA1 (BioGRID) [PMID 32296183]; KCNN3 (BioGRID) [PMID 32296183]; KIR2DL4 (HPRD) [PMID 15778339]; LAT (HPRD) [PMID 10469124]; LCP2 (HPRD) [PMID 10469124]; LEPROTL1 (BioGRID) [PMID 32296183]; LMNA (BioGRID) [PMID 24623722]; LNPEP (BioGRID) [PMID 32296183]; LYN (HPRD) [PMID 10469124, 11388899]; MAPT (IntAct) [PMID 32812023]; MFF (BioGRID) [PMID 32296183]; MGLL (BioGRID) [PMID 32296183]; NCR1 (IntAct/BioGRID/HPRD) [PMID 10049942, 32296183]; NCR3 (BioGRID) [PMID 32296183]; NRM (BioGRID) [PMID 32296183]; ORMDL2 (BioGRID) [PMID 32296183].
FCER1G interacts with PABPC1 (IntAct) [PMID 31585087]; PCNA (IntAct) [PMID 31585087]; PDZK1IP1 (BioGRID) [PMID 32296183]; PEMT (BioGRID) [PMID 32296183]; PEX16 (BioGRID) [PMID 32296183]; PIK3AP1 (IntAct) [PMID 31585087]; PLCG2 (HPRD) [PMID 10469124]; PLP2 (BioGRID) [PMID 32296183]; RIGI (BioGRID) [PMID 32513696]; RUSF1 (BioGRID) [PMID 32296183]; SEC22B (BioGRID) [PMID 32296183]; SFXN1 (BioGRID) [PMID 32296183]; SFXN3 (BioGRID) [PMID 32296183]; SLC10A1 (BioGRID) [PMID 32296183]; SLC13A4 (BioGRID) [PMID 32296183]; SLC15A4 (IntAct) [PMID 32433612]; SLC18A1 (BioGRID) [PMID 32296183]; SLC1A1 (BioGRID) [PMID 32296183]; SLC30A8 (BioGRID) [PMID 32296183]; SLC35G2 (BioGRID) [PMID 32296183]; SLC38A7 (BioGRID) [PMID 32296183]; SLC39A2 (BioGRID) [PMID 32296183]; SLC39A9 (BioGRID) [PMID 32296183]; SLC7A1 (BioGRID) [PMID 32296183]; SLC7A14 (BioGRID) [PMID 32296183].
FCER1G interacts with SMIM1 (BioGRID) [PMID 32296183]; SOST (IntAct/BioGRID) [PMID 22206666]; STX12 (BioGRID) [PMID 32296183]; SYK (IntAct/BioGRID/HPRD) [PMID 8071371, 8810294, 9280292, 10469124, 18402654, 34362877]; SYNJ2BP (BioGRID) [PMID 32296183]; SYS1 (BioGRID) [PMID 32296183]; THBD (BioGRID) [PMID 32296183]; TMEM107 (BioGRID) [PMID 32296183]; TMEM120B (BioGRID) [PMID 32296183]; TMEM140 (BioGRID) [PMID 32296183]; TMEM14B (BioGRID) [PMID 32296183]; TMEM179B (BioGRID) [PMID 32296183]; TMEM19 (BioGRID) [PMID 32296183]; TMEM218 (BioGRID) [PMID 32296183]; TMEM31 (BioGRID) [PMID 32296183]; TNS3 (IntAct) [PMID 31585087]; TPRG1 (BioGRID) [PMID 32296183]; TSPO (BioGRID) [PMID 32296183]; TSPO2 (BioGRID) [PMID 32296183]; UBE2J1 (BioGRID) [PMID 32296183]; UBIAD1 (BioGRID) [PMID 32296183]; UNC50 (BioGRID) [PMID 32296183]; UNC93A (BioGRID) [PMID 32296183]; USP14 (IntAct) [PMID 31585087]; VAMP1 (BioGRID) [PMID 32296183].
FCER1G interacts with WFDC2 (HPRD) [PMID 10825177]; YIF1A (BioGRID) [PMID 32296183]; YIPF4 (BioGRID) [PMID 32296183]; YIPF6 (BioGRID) [PMID 32296183].
FCER1G is in a complex with CLEC4E (CORUM) [PMID 28751441].